Organism: Xenopus laevis
Source: Gene Ontology annotations
Aspect: molecular function
Evidence codes: IEA electronic annotation

Genes annotated directly: enables, IEA (6):
pfkfb3.L, pfkfb4.L, pfkfb4.S, pfkfb3.S, pfkfb1.S, pfkfb2.L

GO term: 6-phosphofructo-2-kinase activity
Catalysis of the reaction: beta-D-fructose 6-phosphate + ATP = beta-D-fructose 2,6-bisphosphate + ADP + 2 H+.
Identifier: GO:0003873
Parent terms: is a phosphofructokinase activity
